GTP binding
Saccharomyces cerevisiae S288C, Gene Ontology annotations

Binding to GTP, guanosine triphosphate.

Identifier: GO:0005525
Parent terms: is a guanyl ribonucleotide binding; is a purine ribonucleoside triphosphate binding; is a anion binding
Aspect: molecular function
Evidence codes: IBA biological aspect of ancestor; IDA direct assay; IEA electronic annotation; IMP mutant phenotype; IPI physical interaction; ISS sequence or structural similarity; NAS non-traceable author statement

Genes annotated directly (23):
- CDC12 (septin CDC12): enables, IDA PMID:14597621; IEA
- MSS1 (Mss1p): enables, IEA; ISS PMID:8392589
- RBG2 (Rbg2p): enables, IEA; IBA; ISS PMID:10760581
- GTR2 (Gtr2p): contributes to, IDA PMID:16143306 | enables, IEA
- BMS1 (GTPase BMS1): enables, IMP PMID:11565749; IDA PMID:16307926; IMP PMID:16307926; IEA
- NOG1 (putative GTPase NOG1): enables, IEA; ISS PMID:11112701
- TEF1 (translation elongation factor EF-1 alpha): enables, IDA PMID:17925388; IEA
- FUN12 (translation initiation factor eIF5B): enables, IDA PMID:17189426; IDA PMID:21335519; IEA
- SUI3 (translation initiation factor eIF2 subunit beta): contributes to, IDA PMID:14698289; IDA PMID:16246727
- YLF2 (Ylf2p): enables, IEA; ISS PMID:8021936
- SEC4 (Rab family GTPase SEC4): enables, IDA PMID:2111819; IEA
- GCD11 (translation initiation factor eIF2 subunit gamma): contributes to, IDA PMID:14698289; IDA PMID:16246727; IMP PMID:8947054 | enables, IEA
- TEF2 (translation elongation factor EF-1 alpha): enables, IDA PMID:17925388; IEA
- SHS1 (septin SHS1): enables, IDA PMID:14597621; IEA
- CDC3 (septin CDC3): enables, IDA PMID:14597621; IEA
- RBG1 (GTP-binding protein RBG1): enables, IDA PMID:23002146; IEA; IBA
- BUD4 (Bud4p): enables, IDA PMID:22553209; IMP PMID:22553209; IBA
- SKI7 (Ski7p): enables, IDA PMID:26051716; IEA
- CDC11 (septin CDC11): enables, IDA PMID:12665577; IEA
- SUI2 (translation initiation factor eIF2 subunit alpha): contributes to, IDA PMID:14698289; IDA PMID:16246727
- CDC6 (AAA family ATPase CDC6): enables, IDA PMID:8083240
- RHO3 (Rho family GTPase RHO3): enables, IDA PMID:10207081; IEA; IBA
- RAS2 (Ras family GTPase RAS2): enables, IDA PMID:6438624; IEA

Genes annotated directly: enables, IEA; IBA (20):
- TUB1 (alpha-tubulin TUB1)
- ARL1 (Arf family GTPase ARL1)
- CDC42 (Rho family GTPase CDC42)
- YPT31 (Rab family GTPase YPT31)
- GTR1 (Rag GTPase GTR1)
- MTG2 (putative GTPase MTG2)
- TEM1 (Ras family GTPase TEM1)
- RHO1 (Rho family GTPase RHO1)
- TUB3 (alpha-tubulin TUB3)
- ARF1 (Arf family GTPase ARF1)
- ARF3 (Arf family GTPase ARF3)
- RHO4 (Rho family GTPase RHO4)
- TUB4 (gamma-tubulin)
- CIN4 (Arf family GTPase CIN4)
- ARF2 (Arf family GTPase ARF2)
- YPT32 (Rab family GTPase YPT32)
- RHO2 (Rho family GTPase RHO2)
- GEM1 (ERMES complex Ca(2+)-binding regulatory GTPase GEM1)
- RHO5 (Rho family GTPase RHO5)
- TUB2 (beta-tubulin)

Genes annotated directly: enables, IEA (49):
ARL3, MGM1, MRX8, SRP101, RIA1, YPT52, RAS1, SRP54, SPR3, SPR28, DNM1, EFT1, YPT7, NUG1, YPT11, SAR1, YHR022C, MEF2, PSA1, LSG1, ADE12, GSP2, MEF1, CDC10, YGR210C,
IFM1, HBS1, GPA1, GSP1, SUP35, YPT10, OLA1, FZO1, VPS1, GEP3, YPT53, VPS21, YPT1, NOG2, MTG1, RSR1, EFT2, SEY1, SNU114, GUF1, GPA2, TUF1, YPT6, RHB1

Complexes and other annotated entities (14):
- G protein heterotrimer: enables, NAS PMID:11394869
- Casein kinase II complex, CKA2 variant: enables, IDA PMID:16265593
- Elongation Factor eEF1 complex, variant TEF4: enables, IPI PMID:3528160
- Casein kinase II complex, CKA1 variant: enables, IDA PMID:16265593
- CURI complex variant 1: enables, NAS PMID:17452446
- Eukaryotic translation initiation factor 2 complex: enables, IDA PMID:8947054
- mRNA capping enzyme complex: enables, IPI PMID:15226422
- CURI complex variant 2: enables, NAS PMID:17452446
- Septin complex: enables, NAS PMID:12665577
- Casein kinase II complex, CKA1-CKA2 variant: enables, IDA PMID:16265593
- CURI complex variant 3: enables, IDA PMID:17452446
- EGO complex: enables, IPI PMID:31579828
- GSE complex: enables, NAS PMID:16732272
- Elongation Factor eEF1 complex, variant CAM1: enables, IPI PMID:3528160
